# GO0050681 androgen receptor binding

Organism: Homo sapiens
Source: miEAA, miRWalk GO mature

microRNAs (106):
- hsa-miR-342-5p
- hsa-miR-215-5p
- hsa-miR-378a-5p
- hsa-miR-205-5p
- hsa-miR-130b-3p
- hsa-miR-488-5p
- hsa-miR-30a-5p
- hsa-miR-23b-3p
- hsa-miR-107
- hsa-miR-22-5p
- hsa-miR-1260b
- hsa-miR-122-5p
- hsa-miR-1250-5p
- hsa-miR-30a-3p
- hsa-miR-151a-3p
- hsa-miR-92b-3p
- hsa-miR-9-5p
- hsa-miR-615-3p
- hsa-miR-181a-5p
- hsa-miR-34a-5p
- hsa-miR-103a-3p
- hsa-miR-194-5p
- hsa-miR-19a-3p
- hsa-miR-15a-5p
- hsa-miR-18a-5p
- hsa-miR-30c-5p
- hsa-miR-1226-3p
- hsa-miR-149-5p
- hsa-let-7d-5p
- hsa-miR-339-5p
- hsa-miR-130b-5p
- hsa-miR-181b-5p
- hsa-miR-17-3p
- hsa-miR-200a-3p
- hsa-miR-200c-3p
- hsa-miR-132-3p
- hsa-miR-137-3p
- hsa-miR-150-5p
- hsa-miR-590-3p
- hsa-miR-92a-3p
- hsa-miR-214-3p
- hsa-miR-500a-5p
- hsa-miR-125b-5p
- hsa-miR-140-5p
- hsa-miR-421
- hsa-miR-16-5p
- hsa-miR-186-5p
- hsa-miR-17-5p
- hsa-miR-675-5p
- hsa-miR-744-5p
- hsa-miR-18b-5p
- hsa-miR-106b-5p
- hsa-miR-374a-5p
- hsa-miR-193b-3p
- hsa-miR-320a-3p
- hsa-miR-424-5p
- hsa-miR-769-3p
- hsa-miR-26a-5p
- hsa-miR-181d-5p
- hsa-miR-93-3p
- hsa-miR-19b-3p
- hsa-miR-25-3p
- hsa-miR-503-5p
- hsa-miR-98-5p
- hsa-miR-146a-5p
- hsa-miR-766-3p
- hsa-miR-429
- hsa-miR-99a-5p
- hsa-miR-29b-3p
- hsa-miR-296-3p
- hsa-miR-93-5p
- hsa-miR-24-3p
- hsa-miR-21-5p
- hsa-miR-155-5p
- hsa-miR-23a-3p
- hsa-miR-425-3p
- hsa-miR-212-3p
- hsa-miR-100-5p
- hsa-miR-200b-3p
- hsa-miR-26b-5p
- hsa-miR-33a-5p
- hsa-miR-124-3p
- hsa-miR-361-5p
- hsa-miR-335-5p
- hsa-miR-20a-5p
- hsa-miR-331-3p
- hsa-miR-15b-5p
- hsa-miR-532-3p
- hsa-miR-192-5p
- hsa-miR-221-3p
- hsa-miR-423-3p
- hsa-miR-29a-3p
- hsa-miR-222-3p
- hsa-miR-31-3p
- hsa-miR-423-5p
- hsa-let-7b-5p
- hsa-miR-182-5p
- hsa-miR-484
- hsa-miR-500a-3p
- hsa-miR-185-5p
- hsa-miR-106a-5p
- hsa-miR-1-3p
- hsa-miR-195-5p
- hsa-miR-99b-3p
- hsa-miR-365a-3p
- hsa-miR-340-5p
